STAB1 (Homo sapiens): relations recorded in curated interaction databases

STAB1 interacts with CDC5L (IntAct/BioGRID) [PMID 20467437]; CHID1 (HPRD) [PMID 16357325]; DYRK1A (IntAct) [PMID 35914814]; FN1 (IntAct) [PMID 34968453]; GGA1 (BioGRID) [PMID 15345724]; GGA2 (BioGRID) [PMID 15345724]; GGA3 (BioGRID) [PMID 15345724]; KIF20A (BioGRID) [PMID 31586073]; NUFIP2 (IntAct/BioGRID) [PMID 21653829]; ORC5 (BioGRID) [PMID 21988832]; PIK3R2 (BioGRID) [PMID 21988832]; RPN1 (IntAct/BioGRID) [PMID 30021884].